# tigar

Organism: Homo sapiens
Source: Harmonizome dataset GeneRIF Biological Term Annotations
Set type: biological term
Association: gene-biological term associations from literature-supported statements describing functions of genes
Measurement: association by literature curation

TP53 induced glycolysis regulatory phosphatase. This gene is regulated as part of the p53 tumor suppressor pathway and encodes a protein with sequence similarity to the bisphosphate domain of the glycolytic enzyme that degrades fructose-2,6-bisphosphate. The protein functions by blocking glycolysis and directing the pathway into the pentose phosphate shunt. Expression of this protein also protects cells from DNA damaging reactive oxygen species and provides some protection from DNA damage-induced apoptosis. The 12p13.32 region that includes this gene is paralogous to the 11q13.3 region. [provided by RefSeq, Jul 2008] (NCBI Entrez Gene Database, 57103)

Genes (8):
- E2F1 (E2F transcription factor 1)
- HK2 (hexokinase 2)
- MET (MET proto-oncogene, receptor tyrosine kinase)
- SCO2 (synthesis of cytochrome C oxidase 2)
- SLC29A2 (solute carrier family 29 member 2)
- SP1 (Sp1 transcription factor)
- TIGAR (TP53 induced glycolysis regulatory phosphatase)
- TP53 (tumor protein p53)
